# NONSYNDROMIC GENETIC HEARING LOSS

Organism: Homo sapiens
Source: Enrichr library ClinVar 2025
Set type: genes associated with a disease
Resource: https://www.ncbi.nlm.nih.gov/clinvar/

Genes (28):
MYO6 KCNQ4 SYNE4 COL11A2 WFS1 TECTA SLC26A4 CDH23 MYO7A PDZD7 ACTG1 LARS2 DMXL2 OTOF DIABLO LOXHD1 COL4A5 GJB2 TMPRSS3 MYO3A CCDC50 OTOA TMC1 MYO15A COCH
MITF USH2A POU3F4
